abnormal endodermal cell morphology
Xenopus laevis, Xenbase phenotype annotations

Any unspecified morphological anomaly of the endodermal cell, such as, for example, abnormal shape or colour.

Identifier: XPO:0103132
Synonyms: abnormal morphology of endodermal cell

Genes whose perturbation gives this phenotype (2):
- sfrp5.L (secreted frizzled-related protein 5 L homeolog): morpholino injection PMID:18981481
- sfrp5.S (secreted frizzled-related protein 5 S homeolog): morpholino injection PMID:18981481
